Organism: Dictyostelium discoideum
Source: Gene Ontology annotations
Aspect: biological process
Evidence codes: IBA biological aspect of ancestor

Genes annotated directly (1):
- DDB_G0283831 (hypothetical protein): involved in, IBA

GO term: inter-Golgi cisterna vesicle-mediated transport
The directed movement of substances from one Golgi cisterna to another, mediated by small transport vesicles.
Identifier: GO:0048219
Synonyms: inter-Golgi cisterna transport
Parent terms: is a intra-Golgi vesicle-mediated transport
